# matrix

Organism: Homo sapiens
Source: Harmonizome dataset Phosphosite Textmining Biological Term Annotations
Set type: biological term
Association: protein-biological term associations by occurrence of biological term in abstracts of publications describing phosphosite on protein
Measurement: association by text-mining

Genes (210):
ABL1, ACACA, ACP1, ACTN1, ACTN4, AGTR1, AKT1, AMELY, APP, ARAP3, ASAP3, ATF2, ATF4, BAD, BAIAP2, BCAR1, BCL2L11, BIRC5, BMX, CAD, CAMK2A, CAV1, CAV2, CD300LB, CD44,
CDC6, CDCP1, CDK1, CDKN1B, CEACAM1, CEBPB, CHUK, CORO1C, COX5B, CREB1, CRK, CRKL, CSRP2, CTNNB1, CTTN, DAB1, DAB2, DAG1, DBNL, DCLRE1C, DDR1, DDR2, DOK1, DPYSL2, DSPP,
DTNB, EEF2, EEF2K, EGFR, EIF4EBP1, ELK1, ENAH, ENG, EPHB1, ESR1, ETS2, ETV1, EXOC7, EZR, FGF2, FLNA, FLT4, FOXO3, FSCN1, FYN, GAB1, GAB2, GATA1, GIT1, GOLGA2,
GORASP1, GP1BB, GRK2, GSK3A, GSK3B, GSN, GUCY1B1, H3C1, HAS2, HDAC7, HLA-A, HLA-B, HPSE, HSPB1, IGF1R, IKBKB, ILK, ITGA3, ITGB1, ITGB3, JAK2, JUN, JUNB, KCNMA1, KDR,
KIT, LASP1, LATS1, LDLRAP1, LGALS3, LIMK1, LRRK2, MAFA, MAP2K1, MAPK1, MAPK14, MAPK3, MAPK8, MAPK8IP3, MAZ, MGP, MIP, MMP14, MMP2, MSN, MST1R, MTOR, MYH9, NACA, NCF1,
NFKBIA, NHERF1, NOS3, NOXA1, NR3C2, NUAK1, PAK1, PAK4, PARVA, PCNT, PDGFRA, PDHA1, PDK1, PDPK1, PHB1, PIP5K1C, PLA2G6, PPARG, PPP2CA, PRKAA1, PRKAA2, PRKCA, PRKCB, PRKCD, PRKCE,
PRKCZ, PRKD1, PRL, PTK2, PTK2B, PTPN11, PTRH2, PXN, RAF1, RB1, RBM17, RELA, RPLP1, RPLP2, RPS6, RPS6KA1, RPS6KB1, RUNX1, RUNX2, SATB1, SDC4, SH3GL1, SH3PXD2A, SH3PXD2B, SLC25A4,
SMAD2, SMAD3, SOX9, SP1, SPHK1, SPP1, SRC, SRSF10, STAT1, STAT3, STAT5A, STAT5B, STAT6, STK3, STK4, STMN1, TBC1D4, TEK, TFAP2A, TGFBR1, THRA, TJP1, TNK2, TOPBP1, TP53,
TRIP10, TSC2, TTYH2, UBTF, VASP, VCL, VIM, VTN, WAS, YAP1
